Gene set: TG(20:1(11Z)/22:0/20:2n6)
Species: Homo sapiens
Database: Harmonizome dataset HMDB Metabolites of Enzymes
Link: http://www.hmdb.ca/metabolites/HMDB50401
Set type: metabolite
Association: protein-metabolite associations by manual literature curation
Measurement: association by literature curation

Genes (34):
APOA1, APOA4, APOA5, APOB, APOC3, APOE, CD36, CEL, CES1, CETP, CPT1A, CPT1B, CPT2, DGAT1, DGAT2, LIPA, LIPC, LIPE, LIPF, LIPG, LPL, MGLL, MOGAT1, MOGAT2, MOGAT3,
MTTP, P4HB, PLB1, PNLIP, PNLIPRP1, PNLIPRP2, PNPLA3, PNPLA4, SLC27A1
